Organism: Schizosaccharomyces pombe
Source: Gene Ontology annotations
Aspect: cellular component
Evidence codes: IBA biological aspect of ancestor; IDA direct assay; IEA electronic annotation; NAS non-traceable author statement

Genes annotated directly (12):
- laf1 (clr6 L-associated factor 1 Laf1): part of, IDA PMID:19040720
- prw1: part of, IDA PMID:17450151; IDA PMID:37076472; NAS PMID:37076472; IBA
- laf2 (Clr6-associated factor 2 Laf2): part of, IDA PMID:19040720
- sds3: part of, IDA PMID:17450151; IDA PMID:19040720; IDA PMID:37076472; NAS PMID:37076472
- cti6: part of, IDA PMID:19040720; NAS PMID:37076472; IBA
- rxt3: part of, IDA PMID:19040720; IDA PMID:37076472; NAS PMID:37076472
- dep1: part of, IDA PMID:19040720; IDA PMID:37076472; NAS PMID:37076472
- clr6 (class 1 histone deacetylase Clr6): part of, IDA PMID:17450151; IDA PMID:37076472; NAS PMID:37076472; IEA
- pst1: part of, IDA PMID:17450151; IDA PMID:37076472; NAS PMID:37076472; IEA
- rxt2: part of, IDA PMID:19040720; IDA PMID:37076472; NAS PMID:37076472; IBA
- pst3: part of, IDA PMID:19040720; IDA PMID:37076472; NAS PMID:37076472; IEA
- png2 (chromatin modification family protein Png2): part of, IDA PMID:17450151; IDA PMID:19040720; IDA PMID:37076472; NAS PMID:37076472; 1 more

GO term: Rpd3L complex
A histone deacetylase complex which deacetylates histones preferentially in promoter regions. Composed of a two copies of catalytic histone deacetylase subunit (S. pombe Clr6/ S. cerevisiae Rpd3p), an Sds-3 family protein (S. pombe /S. cerevisiae Sds3(p) ), two copies of SIN3 family co-repressor (S. pombe Pst1/ S. cerevisiae Sin3p, a WD repeat protein/ histone chaperone (S. pombe Prw1/ S. cerevisiae Ume1p), and a zf- PHD finger ( S. pombe Png2/ S. cerevisiae Pho23p), plus 4 additional subunits, and associated factors.
Identifier: GO:0033698
Synonyms: Clr6 histone deacetylase complex I/I'; Clr6L complex; Rpd3C(L); Sin3L complex
Parent terms: is a Sin3-type complex
